Organism: Homo sapiens
Source: Alliance of Genome Resources disease annotations
Evidence codes: IEP expression pattern

Associated genes (1):
- IGFBP3 (insulin like growth factor binding protein 3): marker, IEP PMID:27738609

Disease: tonsillitis
An upper respiratory tract disease which is characterized by inflammation of the tonsils resulting from bacterial (Group A streptococcus) and viral (Epstein-Barr virus, adenovirus) infections. Symptoms include a severe sore throat, painful or difficult swallowing, coughing, headache, myalgia, fever and chills.
Identifier: DOID:10456
Synonyms: chronic tonsillitis; throat infection - tonsillitis; Tonsillitides
Parent terms: is a pharyngitis; is a upper respiratory tract disease
